Organism: Homo sapiens
Source: MSigDB 2026.2.Hs, GO biological process

Members (21):
PKP3, CLOCK, TRPV3, NIPBL, TNF, CDH3, WNT5A, BMAL1, TERT, NUMA1, FOXN1, EPS8L3, TSKU, FERMT1, HPSE, GAL, KRT17, PER1, TGFB2, FST, TRADD

Gene set: GOBP_REGULATION_OF_HAIR_CYCLE
regulation of hair cycle
Exact source: GO:0042634
